Disease: Polymicrogyria with or without Vascular-Type Ehlers-Danlos Syndrome
Species: Homo sapiens
Database: Rat Genome Database disease ontology annotations
Description: An autosomal recessive disorder with a highly variable phenotype. Although all patients have polymicrogyria and other variable structural brain anomalies on imaging, only some show developmental delay and/or seizures.
Identifier: DOID:9000950
Synonyms: PMGEDSV; Polymicrogyria with or without vascular-type EDS
Parent terms: is a polymicrogyria; is a vascular type Ehlers-Danlos syndrome
Evidence codes: IAGP association of genotype and phenotype

Genes annotated directly (1):
- COL3A1 (collagen type III alpha 1 chain): IAGP from ClinVar; IAGP from OMIM; IAGP from ClinVar PMID:10706896; 9 more
